Beare-Stevenson cutis gyrata syndrome
Drosophila melanogaster, Alliance of Genome Resources disease annotations

A syndrome that is characterized by cutis gyrata, acanthosis nigricans and craniosynostosis, has material basis in heterozygous mutation in the FGFR2 gene on chromosome 10q26.

Identifier: DOID:0050660
Synonyms: Beare-Stevenson syndrome; BSTVS; cutis gyrata syndrome of Beare and Stevenson; cutis gyrata syndrome of Beare-Stevenson
Parent terms: is a autosomal dominant disease; is a syndrome; is a craniosynostosis; is a scalp dermatosis; is a acanthosis nigricans; is a Skin Abnormalities
Evidence codes: IEA electronic annotation

Associated genes (2):
- btl (breathless): implicated via orthology, IEA based on FGFR2 (Hsa), Fgfr2 (Mmu)
- htl (heartless): implicated via orthology, IEA based on FGFR2 (Hsa), Fgfr2 (Mmu)
